Organism: Mus musculus
Source: Gene Ontology annotations
Aspect: biological process
Evidence codes: IDA direct assay; IGI genetic interaction; IMP mutant phenotype

Genes annotated directly (4):
- Bmp4 (bone morphogenetic protein 4): involved in, IDA PMID:11784076
- Chrd (chordin): involved in, IGI with Nog PMID:11784076
- Ednra (endothelin receptor type A): involved in, IMP PMID:19017795
- Nog (noggin): involved in, IGI with Chrd PMID:11784076

GO term: specification of segmental identity, mandibular segment
The specification of the characteristic structures of the mandibular segment following establishment of segment boundaries. Identity is considered to be the aggregate of characteristics by which a structure is recognized.
Identifier: GO:0042305
Parent terms: is a specification of segmental identity, head; part of posterior head segmentation
